Organism: Homo sapiens
Source: miEAA, miRTarBase mature

microRNAs (1):
hsa-miR-320a-3p

microRNA set: DTX3
